Phenotype: testicular atrophy
Species: Rattus norvegicus
Database: Rat Genome Database, Mammalian Phenotype annotations
Description: acquired diminution of the size of the testis associated with wasting as from death and reabsorption of cells, diminished cellular proliferation, decreased cellular volume, pressure, ischemia, malnutrition, reduced function or malfunction, or hormonal changes
Identifier: MP:0003205
Synonyms: testis atrophy
Parent terms: is a small testis

Genes whose perturbation gives this phenotype (1):
- Brca2 (BRCA2, DNA repair associated): PMID:12754522
